LIMK1
Homo sapiens, miEAA, NPInter mature

microRNAs (62):
hsa-miR-617, hsa-miR-454-3p, hsa-miR-1321, hsa-miR-550a-5p, hsa-miR-1248, hsa-miR-2861, hsa-miR-130a-3p, hsa-miR-650, hsa-miR-193b-3p, hsa-miR-655-3p, hsa-miR-1294, hsa-miR-3180-3p, hsa-miR-4328, hsa-miR-1224-3p, hsa-miR-519c-3p, hsa-miR-128-3p, hsa-miR-193a-3p, hsa-miR-216a-3p, hsa-miR-155-3p, hsa-miR-1278, hsa-miR-200c-3p, hsa-miR-516a-3p, hsa-miR-4251, hsa-miR-3138, hsa-miR-106b-3p,
hsa-miR-3681-3p, hsa-miR-106a-3p, hsa-miR-149-3p, hsa-miR-93-3p, hsa-miR-933, hsa-miR-519d-3p, hsa-miR-520h, hsa-miR-558, hsa-miR-526b-3p, hsa-miR-527, hsa-miR-518a-3p, hsa-miR-17-3p, hsa-miR-27b-3p, hsa-miR-1225-3p, hsa-miR-1260b, hsa-miR-200b-3p, hsa-miR-548q, hsa-miR-519a-3p, hsa-miR-519b-3p, hsa-miR-3169, hsa-miR-516b-3p, hsa-miR-1260a, hsa-miR-509-3-5p, hsa-miR-20a-3p, hsa-miR-4270,
hsa-miR-429, hsa-miR-374c-5p, hsa-miR-520g-3p, hsa-miR-509-3p, hsa-miR-27a-3p, hsa-miR-22-3p, hsa-miR-384, hsa-miR-346, hsa-miR-298, hsa-miR-2115-3p, hsa-miR-892b, hsa-miR-20b-3p
